Organism: Rattus norvegicus
Source: Wikipathways, Enrichment Map gene sets

Genes (15):
Slc4a7, Kcnq1, Clcnkb, Aqp1, Clcnka, Kcnj16, Slc9a3, Kcnk12, Slc12a1, Ca4, Slc12a7, Slc9a2, Atp1b1, Atp1a1, Ca2

Pathway: Thick ascending limb transporters
Identifier: WP3882
